ChaGo-K-1
Homo sapiens, Harmonizome dataset GDSC Cell Line Gene Expression Profiles

Set type: cell line
Association: gene-cell line associations by differential expression of gene across cell lines
Measurement: gene expression by microarray

High expression (341):
ZBED1, DDX23, ATP11A, ARF3, TMF1, HDAC4, CRTC3, ALPI, BANP, FNTA, ECHS1, KAT6A, ECEL1, ADCY6, PLAC4, NADK, ALDH9A1, VGLL3, ZNF331, GREM2, MTCL1, TRIM29, CCNT1, GPR37, PITPNM1,
DNAJC16, ZBTB35, SLC7A5, CASP9, YWHAB, ATP6V1B1, H2BC21, HOXD3, LAMA5, ASB8, PAIP1, ANO2, HOXD9, TMEM106C, HSPA2, CGA, PISD, H3C10, H2AC25, SFI1, CLTCL1, TRAPPC9, ADRA2C, NDUFS2, SH3GLB2,
PIEZO1, CUX1, ALOX12B, TCEA2, UBAP2L, CCN5, UCKL1, TGFBR3, COX15, IRF3, FBXO42, TRMT2A, TCF25, HDGF, SDHA, SLC38A1, IRX4, IFT122, TBX6, COASY, PAK4, CABIN1, SIK1, SLC2A4RG, TSC2,
H3C12, PPP1R3D, PFKM, SCAF11, FBLN1, PPP2R1B, NCSTN, ACACB, IER2, VWA1, STX16, EML2, SCAND2P, ATP5F1A, TNFRSF25, INTS3, TLE3, H1-6, SLC27A3, H2AC17, COMT, LRRC41, TUBGCP2, TUFT1, PIK3C2B,
TCF15, PLCE1, HEXIM1, COBL, DVL1, MEPCE, ADAMTSL4, OR7E24, TCHH, OGDH, PACS1, KRT83, PPOX, SNRPD3, NPEPL1, LAIR2, FYN, FASTK, LRRC14, ZNF692, PCDHA2, CYP1A1, ICMT, TBC1D9B, MYNN,
LZTR1, PSG5, DHRS2, PI4KB, LRRC47, POU2F2, ZNF512B, MOCOS, SIK2, ADRM1, MINDY1, NDUFA10, ITGB5, MINK1, SCRIB, SLC39A4, HIF1AN, PCCA, ATP5F1E, HSD11B2, SDHAP1, ELOA2, EFCAB14, ARHGEF16, APLP2,
H2BC12, H2AC11, FBXO46, IMPA2, GTF3C5, NR4A1, ZNF335, NECAB3, S100A13, UTY, CTIF, TRPV6, SKIL, MED15, PGLYRP4, RAB36, RAB3GAP1, ZC3HAV1, NHP2, OR6A2, NOC2L, MUC1, THAP7, COG7, SIDT2,
HDAC7, FBXL8, RHOF, GUK1, ASTE1, TSEN34, SH3BP2, GPATCH1, PRKCZ, JADE2, LETM1, PRUNE1, DCAF8, CAPN6, MAP3K19, KCNA4, YTHDF1, SLC39A6, BCL7B, EGR1, SPEN, SETDB1, MRPL9, INTS11, TFEB,
STAT3, RPS21, SEC62, EPPK1, GOLPH3L, TPD52L2, KCNK15, DPM3, SEC11A, FBLN2, GALR3, INPP5A, TBC1D17, MNT, TRIOBP, TRAPPC4, NTSR1, MGST3, BRD8, GDPD3, ANXA9, NFYC, USP5, HAX1, HOOK2,
CTPS1, P4HTM, NME3, MTX1, SREBF1, RAPGEF3, ELMO3, MDH2, RER1, UBR4, GNAQ, CTDSP1, OR2B6, ZNF672, JTB, TOE1, JPH3, TNMD, ZBTB17, ABCD1, AAMP, AHCYL1, UROD, HAGH, SH3BP5,
RFPL3, CRIP1, DIO2, ZC3H3, CAPN10, GMEB2, HECTD3, PTPRF, POU3F3, PRRG2, GPBP1L1, ZXDC, LPCAT1, PC, CDK10, LIMK2, LYPD3, KLHL27, ARHGEF11, PRDX6, TMEM80, TBL3, CARD10, ULK1, SMAD2,
ANGPTL7, POU2F3, RTEL1, RASL10A, PDZD7, SOX13, XRCC1, MECOM, OCLM, DYNC1LI2, OXCT2, MXRA8, PSG7, FLAD1, DEDD, SLC3A2, SNX24, PLA2G4B, ETV2, TBX4, LDLRAP1, BEX3, CENPB, VDR, ADAR,
FGFR3, PNKP, LRP5, DUSP1, JAK1, CACNA1E, SPG7, WNT1, MIF, GDPD5, MEGF6, ADCK2, ZNHIT2, DENND4B, RNPEPL1, TMPRSS6, SYCP2, BMP5, IL9, BZW2, CPS1, TARS2, CSRP1, C5AR1, AVPI1,
PRRC2C, RRP12, AMOT, PKD1, S100A7, PDE12, MCL1, GSTT1, PEX10, SNRNP70, RMND5B, CLIC3, GIGYF2, PSG4, EEF1A2, PCDHA3

Low expression (228):
DLEU2, GOLT1B, XRCC5, PIK3C2A, ENY2, SEC23IP, ARL5A, TRAF6, RMDN1, RABEP1, OSBPL9, GPSM3, MED21, THOC7, ZNF430, RAB3GAP2, ADAM10, ORC4, WBP4, MTR, NUBP1, TMEM109, EIF5, USPL1, BCAS2,
SNX16, GATC, ABHD14A, TMED5, TERF1, UBE2NL, WDR77, SLC25A32, CPAP, PAAF1, IMPA1, PCYT1A, EIF4G2, RNF170, DDX18, HSPH1, CAPRIN1, MTREX, POMP, NDUFS3, CLTA, SEC23A, RTCA, WASHC3, NAA16,
KPNA3, EIF1B, BNIP3L, ELOC, DNAI2, UBA3, ARFGEF1, NUP88, PIGH, EXOG, SMU1, PDP1, RDH14, RPF1, SEC22B, SNRK, PAX8, EAF2, NUDT2, NAT9, UQCRB, ALG5, HNRNPF, DUSP10, TM7SF3,
HNRNPDL, SCYL2, LGR5, STAM2, INTS8, LYPLA1, PEX2, CTNNAL1, FXYD5, CLASP2, MOCS2, PAPSS1, GPATCH2, TNN, EIF3M, JPT1, ZNF706, PTBP2, RBM3, TRDMT1, EXOSC8, YWHAZ, SETMAR, EPS15, ST3GAL5,
GIT2, MRPL15, RHOA, PSMA1, PLPBP, PDHA1, EMC2, RPS28, PSME4, HP1BP3, TRAM1, KIF2A, MKKS, ERCC3, GSR, MUC3B, CDR2, RB1CC1, ATP6V1C1, CTR9, TCP11L1, ZNF281, NDC1, ARPC3, ARMC1,
ERGIC2, EPB41L5, PSMF1, SMNDC1, SGPP1, MTERF3, PDE4A, MGAT2, METTL5, SEC14L1, SAP18, CLCN5, ATP6V0A2, NFKBIE, MOB1A, RANBP2, BMS1, GOLGA7, CDK8, AZIN1, STRAP, TAF12, WDR18, ANO10, MRPL17,
BAG4, EIF3F, THAP1, KIDINS220, HAUS6, MTF2, DPH5, TMEM126B, ERBIN, CRY2, CENPO, MMP10, COPB1, C2CD5, FCGRT, TBPL1, EVI5, ANKHD1, CTPS2, SRSF1, NMT1, MAGOH, DIPK1A, REPS2, GTF2E2,
CSDE1, MTDH, HDAC3, PHF14, CWC25, RAB2A, POLR2K, FOXP3, GPALPP1, SUCLA2, ZNF451, INPP4A, MAPK6, SMYD2, ENTPD4, NUS1P3, EIF3E, STAU2, RECQL, GDAP1, RNF6, GRIK2, MTCH2, COPS5, TPRKB,
TP53BP2, MRPL42, STS, DNAJB5, GLE1, PRKDC, VEZF1, RIF1, HPS5, DCAF13, TACC1, KCTD3, DOHH, SPAG9, EDNRB, GADD45A, CSNK2A1, RIDA, COMMD8, TCTA, LIMS1, ASB7, COX6C, MAGED1, ITCH,
NDUFS4, QSER1, BPNT2
